Organism: Canis lupus familiaris
Source: miRDB v6.0
Method: targets predicted by MirTarget, scored from 50 to 100; a score above 80 is most likely real

Predicted targets, score 80 to 90 (31):
ABI1, ATG13, CAMKV, CLIC4, CRTC1, DDI1, DDX3X, EXT1, FNDC3A, GRM7, HYCC2, IST1, JAG1, LYRM7, MAP3K14, MAPKAPK3, MED14, ORC2, PADI3, PHF20L1, PIM2, RAB38, RNF11, RSPO2, RWDD1,
SSBP2, STX6, TCAF1, TGIF2LX, TTF2, ZDHHC9

Predicted targets, score 90 to 100 (11):
SLC19A2 SIRT1 TMC7 ASTE1 TAF5L PITPNB HOXC6 FNBP4 MARCHF6 MARCHF8 TMEM221

Transcript models since retired from RefSeq, score 80 or more (53):
XM_005615580 XM_005615581 XM_005617066 XM_005621501 XM_005624365 XM_005627870 XM_005628347 XM_005628931 XM_005629009 XM_005631223 XM_005632684 XM_005636750 XM_005637018 XM_005637961 XM_005637963 XM_005639668 XM_005640516 XM_005642191 XM_005642288 XM_014106270 XM_014107950 XM_014108978 XM_014109060 XM_014109309 XM_014109310
XM_014109311 XM_014109312 XM_014110360 XM_014110857 XM_014110934 XM_014110935 XM_014111039 XM_014111041 XM_014112082 XM_014114089 XM_014115882 XM_014118639 XM_014118640 XM_014118875 XM_014119255 XM_014119682 XM_014119683 XM_014121601 XM_014121603 XM_014121626 XM_014122244 XM_535146 XM_537432 XM_538352 XM_543748
XM_844168 XM_855707 XM_857314

microRNA: cfa-miR-8815
